GOBP_N_TERMINAL_PROTEIN_AMINO_ACID_MODIFICATION
Homo sapiens, MSigDB 2026.2.Hs, GO biological process

N-terminal protein amino acid modification

Exact source: GO:0031365

Members (12):
- AANAT (aralkylamine N-acetyltransferase)
- HHATL (hedgehog acyltransferase like)
- NAA11 (N-alpha-acetyltransferase 11, NatA catalytic subunit)
- NAA20 (N-alpha-acetyltransferase 20, NatB catalytic subunit)
- NAA50 (N-alpha-acetyltransferase 50, NatE catalytic subunit)
- NAA60 (N-alpha-acetyltransferase 60, NatF catalytic subunit)
- NAA80 (N-alpha-acetyltransferase 80, NatH catalytic subunit)
- NMT1 (N-myristoyltransferase 1)
- NMT2 (N-myristoyltransferase 2)
- NTMT1 (N-terminal Xaa-Pro-Lys N-methyltransferase 1)
- PPM1A (protein phosphatase, Mg2+/Mn2+ dependent 1A)
- PPM1B (protein phosphatase, Mg2+/Mn2+ dependent 1B)
